Toxocara canis: curated Gene Ontology annotations
Source: UniProt-GOA
Evidence codes: ISS sequence or structural similarity

cytoplasm (cellular component, GO:0005737)
- RPL11 (Large ribosomal subunit protein uL5): located in, ISS

nucleus (cellular component, GO:0005634)
- RPL11: located in, ISS
